Organism: Caenorhabditis elegans
Source: WormEnrichr library GO Molecular Function 2018
Set type: genes annotated to a Gene Ontology molecular function

Genes (9):
- sli-1 (E3 ubiquitin-protein ligase CBL)
- mlk-1 (Mitogen-activated protein kinase kinase kinase mlk-1)
- egl-20 (Protein Wnt)
- mom-2 (Protein mom-2)
- shc-1 (SHC-transforming protein homolog 1)
- lin-17 (Frizzled-4)
- unc-5 (Netrin receptor unc-5)
- dsh-1 (DiSHevelled related)
- cwn-1 (Protein Wnt-1)

Gene list: protein tyrosine kinase binding (GO:1990782)
